Organism: Homo sapiens
Source: Enrichr library Enrichr Users Contributed Lists 2020
Set type: gene lists contributed by users
Resource: https://maayanlab.cloud/Enrichr

Genes (117):
- ACSBG1 (acyl-CoA synthetase bubblegum family member 1)
- ALKBH8 (alkB homolog 8, tRNA methyltransferase)
- ARL4C (ARF like GTPase 4C)
- ATP8A2 (ATPase phospholipid transporting 8A2)
- BLVRA (biliverdin reductase A)
- C1QA (complement C1q A chain)
- C1QTNF7 (C1q and TNF related 7)
- C2CD2 (C2 calcium dependent domain containing 2)
- CA3 (carbonic anhydrase 3)
- CAB39L (calcium binding protein 39 like)
- CCDC177 (coiled-coil domain containing 177)
- CD274 (CD274 molecule)
- CDHR1 (cadherin related family member 1)
- CEBPG (CCAAT enhancer binding protein gamma)
- CEP162 (centrosomal protein 162)
- CFHR1 (complement factor H related 1)
- CFHR2 (complement factor H related 2)
- CHODL (chondrolectin)
- CHST11 (carbohydrate sulfotransferase 11)
- CMYA5 (cardiomyopathy associated 5)
- COL28A1 (collagen type XXVIII alpha 1 chain)
- COX7A2 (cytochrome c oxidase subunit 7A2)
- COX7A2P2 (cytochrome c oxidase subunit 7A2 pseudogene 2)
- CPNE4 (copine 4)
- CPZ (carboxypeptidase Z)
- CRTC1 (CREB regulated transcription coactivator 1)
- CSRP3 (cysteine and glycine rich protein 3)
- CYBRD1 (cytochrome b reductase 1)
- DOK5 (docking protein 5)
- E2F7 (E2F transcription factor 7)
- EFCC1 (EF-hand and coiled-coil domain containing 1)
- EIF1B (eukaryotic translation initiation factor 1B)
- FAM13C (family with sequence similarity 13 member C)
- FAM78A (family with sequence similarity 78 member A)
- FBP2 (fructose-bisphosphatase 2)
- FKBP5 (FKBP prolyl isomerase 5)
- FMO3 (flavin containing dimethylaniline monoxygenase 3)
- GABRA1 (gamma-aminobutyric acid type A receptor subunit alpha1)
- GAS2L2 (growth arrest specific 2 like 2)
- GOLM1 (golgi membrane protein 1)
- GPR12 (G protein-coupled receptor 12)
- HNMT (histamine N-methyltransferase)
- HOMER1 (homer scaffold protein 1)
- HPSE2 (heparanase 2 (inactive))
- HSF2BP (heat shock transcription factor 2 binding protein)
- HTR4 (5-hydroxytryptamine receptor 4)
- ITM2C (integral membrane protein 2C)
- KBTBD12 (kelch repeat and BTB domain containing 12)
- KCNF1 (potassium voltage-gated channel modifier subfamily F member 1)
- KCNIP1 (potassium voltage-gated channel interacting protein 1)
- KGD4 (alpha-ketoglutarate dehydrogenase subunit 4)
- KIAA0319 (KIAA0319)
- KL (klotho)
- LCT (lactase)
- LDHA (lactate dehydrogenase A)
- LEPR (leptin receptor)
- LGR5 (leucine rich repeat containing G protein-coupled receptor 5)
- LRRC2 (leucine rich repeat containing 2)
- MARCO (macrophage receptor with collagenous structure)
- MFN1 (mitofusin 1)
- MTFP1 (mitochondrial fission process 1)
- MYL3 (myosin light chain 3)
- MYRIP (myosin VIIA and Rab interacting protein)
- NEBL (nebulette)
- NFIL3 (nuclear factor, interleukin 3 regulated)
- NPR1 (natriuretic peptide receptor 1)
- NRN1L (neuritin 1 like)
- NRXN3 (neurexin 3)
- NUDT4 (nudix hydrolase 4)
- P2RY14 (purinergic receptor P2Y14)
- PACRG (parkin coregulated)
- PDK4 (pyruvate dehydrogenase kinase 4)
- PGM1 (phosphoglucomutase 1)
- PHKA2 (phosphorylase kinase regulatory subunit alpha 2)
- PIGC (phosphatidylinositol glycan anchor biosynthesis class C)
- PLBD1 (phospholipase B domain containing 1)
- PPEF1 (protein phosphatase with EF-hand domain 1)
- PRLR (prolactin receptor)
- PTER (phosphotriesterase related)
- PTGR1 (prostaglandin reductase 1)
- PURG (purine rich element binding protein G)
- RAMP1 (receptor activity modifying protein 1)
- RHBDD1 (rhomboid domain containing 1)
- RHOF (ras homolog family member F, filopodia associated)
- RMDN1 (regulator of microtubule dynamics 1)
- RNF32 (ring finger protein 32)
- RUFY2 (RUN and FYVE domain containing 2)
- SCN5A (sodium voltage-gated channel alpha subunit 5)
- SCRN3 (secernin 3)
- SEMA7A (semaphorin 7A (JohnMiltonHagen blood group))
- SGCG (sarcoglycan gamma)
- SGCZ (sarcoglycan zeta)
- SHANK2 (SH3 and multiple ankyrin repeat domains 2)
- SLC19A1 (solute carrier family 19 member 1)
- SLC25A48 (solute carrier family 25 member 48)
- SLC2A5 (solute carrier family 2 member 5)
- SLC35F4 (solute carrier family 35 member F4)
- SLC6A2 (solute carrier family 6 member 2)
- SOD3 (superoxide dismutase 3)
- TAGAP (T cell activation RhoGTPase activating protein)
- TC2N (tandem C2 domains, nuclear)
- TCERG1L (transcription elongation regulator 1 like)
- TMEM186 (transmembrane protein 186)
- TPD52L1 (TPD52 like 1)
- TPH1 (tryptophan hydroxylase 1)
- TRPM8 (transient receptor potential cation channel subfamily M member 8)
- TTPA (alpha tocopherol transfer protein)
- TWIST2 (twist family bHLH transcription factor 2)
- UPK3A (uroplakin 3A)
- VIPR2 (vasoactive intestinal peptide receptor 2)
- VIT (vitrin)
- WDFY1 (WD repeat and FYVE domain containing 1)
- WNT11 (Wnt family member 11)
- XPC (XPC complex subunit, DNA damage recognition and repair factor)
- ZBTB16 (zinc finger and BTB domain containing 16)
- ZBTB37 (zinc finger and BTB domain containing 37)
- ZCCHC9 (zinc finger CCHC-type containing 9)

Gene list: Muscle
